Organism: Homo sapiens
Source: Harmonizome dataset HMDB Metabolites of Enzymes
Set type: metabolite
Association: protein-metabolite associations by manual literature curation
Measurement: association by literature curation

Genes (34):
- CES1 (carboxylesterase 1)
- P4HB (prolyl 4-hydroxylase subunit beta)
- CPT1B (carnitine palmitoyltransferase 1B)
- LPL (lipoprotein lipase)
- PNPLA4 (patatin like domain 4, phospholipase and triacylglycerol lipase)
- APOB (apolipoprotein B)
- PNLIP (pancreatic lipase)
- APOC3 (apolipoprotein C3)
- LIPC (lipase C, hepatic type)
- CEL (carboxyl ester lipase)
- APOA1 (apolipoprotein A1)
- PNPLA3 (patatin like domain 3, 1-acylglycerol-3-phosphate O-acyltransferase)
- PLB1 (phospholipase B1)
- LIPE (lipase E, hormone sensitive type)
- LIPG (lipase G, endothelial type)
- APOE (apolipoprotein E)
- APOA4 (apolipoprotein A4)
- PNLIPRP1 (pancreatic lipase related protein 1)
- CD36 (CD36 molecule (CD36 blood group))
- SLC27A1 (solute carrier family 27 member 1)
- MOGAT2 (monoacylglycerol O-acyltransferase 2)
- CPT1A (carnitine palmitoyltransferase 1A)
- MGLL (monoglyceride lipase)
- CETP (cholesteryl ester transfer protein)
- LIPA (lipase A, lysosomal acid type)
- DGAT2 (diacylglycerol O-acyltransferase 2)
- APOA5 (apolipoprotein A5)
- MOGAT3 (monoacylglycerol O-acyltransferase 3)
- PNLIPRP2 (pancreatic lipase related protein 2 (gene/pseudogene))
- MOGAT1 (monoacylglycerol O-acyltransferase 1)
- LIPF (lipase F, gastric type)
- CPT2 (carnitine palmitoyltransferase 2)
- MTTP (microsomal triglyceride transfer protein)
- DGAT1 (diacylglycerol O-acyltransferase 1)

Set: TG(24:0/20:4(8Z,11Z,14Z,17Z)/18:3(9Z,12Z,15Z))
Link: http://www.hmdb.ca/metabolites/HMDB47622
